glutamate-cysteine ligase activity
Xenopus tropicalis, Gene Ontology annotations

Catalysis of the reaction: L-cysteine + L-glutamate + ATP = L-gamma-glutamyl-L-cysteine + ADP + 2 H+ + phosphate.

Identifier: GO:0004357
Parent terms: is a acid-amino acid ligase activity
Aspect: molecular function
Evidence codes: IBA biological aspect of ancestor; IEA electronic annotation

Genes annotated directly (1):
- gclc (glutamate-cysteine ligase, catalytic subunit): enables, IEA; IBA
